Organism: Homo sapiens
Source: ChEA3 tissue library, adipose
Content: genes co-expressed with the factor in samples of this tissue

Co-expressed genes (300):
STAT5B, CRY2, CBX7, C1orf115, FOXO4, KCNIP2, ANGPTL2, ADCY6, MCAM, AQP7, TRARG1, SLC29A1, ALDH2, ESYT1, TSPAN15, CD300LG, CAT, KLF11, AIFM2, EZH1, MFNG, EFNA1, MAPT, TMEM37, PLAAT3,
GPIHBP1, ELMOD3, CHRDL1, NDRG2, SNN, CPNE2, CA4, AIF1L, PARM1, GYG2, MMRN2, DMTN, MT-ND2, MAN2A2, NPR1, SCN4B, BCL2L2, MT-CO1, CYP26B1, GPC3, PLIN1, CD34, ARHGEF7, MT-ND4, GPD1,
TNN, FBXW4, PRKCD, SEMA3G, PER3, PJA1, F11R, SELENBP1, HECTD3, MYLIP, BHLHE41, ESAM, TNIP1, SUN1, GIMAP6, SNX1, ALS2CL, CDH5, SORBS1, RAPGEF3, CAPN11, CNPPD1, EPHX2, ITIH5, DCAF8,
RFTN1, CSAD, TMBIM1, HLA-E, S1PR1, GPRC5B, CCDC69, DIPK2B, ARHGEF15, PALMD, RETSAT, AOC3, PMEPA1, MT-ND1, MAOB, MYZAP, INPP5K, MLLT6, MT-CYB, ASPNAT, GIMAP8, UBA2, AKAP1, DDHD2, TOB2,
ITGB1BP1, MRAS, ARHGEF37, MGLL, CTDSP1, ILRUN, MOAP1, SYNPO, TMEM132C, JMJD7-PLA2G4B, EMCN, IST1, PFKFB3, FAXDC2, PLVAP, ANKRD40, PBXIP1, EPAS1, MYO1C, PDGFB, RGL2, ITPKB, POU6F1, AP3S2, ALAD,
PDE2A, TMEM109, FOXJ3, SCN4A, BHMT2, ANKRD29, RASL12, LETMD1, IRX6, EIF4E3, BTNL9, NOTCH4, FHL1, PCDHB15, TIE1, HEY1, MYOM1, HLF, FP325317.1, NEURL1B, PHKA2, ADGRF5, GSN, SAP30L, CLU,
NR1D2, LYRM9, LMO2, INHBB, ITFG2, COG1, NMNAT3, NUDCD3, MEOX2, ROBO4, PYGL, CYYR1, PRELP, GORASP1, RAMP2, ITGA7, ACCS, ENTREP1, BLCAP, DUSP3, MYCT1, ZNF204P, PPP6C, CLEC14A, PCOLCE2,
A2M, CEBPA, EPB41L4B, TMEM50B, MTURN, CALB2, PAN2, MT-ATP6, EPHX1, EFCAB14, DUSP22, NATD1, NRN1, ITM2A, ATXN1L, GRAP, ABHD14B, GNAL, HOOK2, HSPA12B, ANKS1A, CALM1, JAM2, TK2, ECM2,
MATN2, GNAI1, ASPRV1, SPRYD3, RP11-941H19.2, CHMP3, MTMR12, ZBED10P, RASSF3, FAM107B, BCAP31, FGD5, ECRG4, IGIP, CD36, HOXB3, WNT11, SLC24A3, NMUR1, TMEM200B, GPRASP1, CYP4F12, DSG2, ECHDC2, RASA3,
LDB2, PTPN18, CCDC85A, KAT2B, TMEM140, ARAP3, SV2B, TSPAN14, ICAM2, CTD-2224J9.8, CHKB, GDPD5, SLC46A1, NEIL1, ADGRG1, ECSCR, SPARCL1, NLRP1, SLC9A8, PIP4K2B, ORMDL3, PYGO2, STAT5A, RTN3, TMEM273,
PPP2R5A, UBC, FAAH, TEK, SH2D3C, ZDHHC18, RNF38, SCARF1, PCDHB4, CREBL2, IL17RE, CTNNBIP1, CEP68, FAH, FMOD, MTUS1, ALDH5A1, CTB-167G5.7, ADPRH, DNAJB2, ZBTB14, TPRG1L, PFKFB1, CTSF, AMY2B,
MTHFD1, CALCOCO1, PECAM1, CCL14, CRTAP, TTC31, PGM5, RASSF10, KHNYN, MT-CO3, NHLRC3, ELAPOR2, ABLIM3, CAVIN1, AP000445.1, RAB6B, GIPC3, FZD4, PIK3IP1, TSPAN18, MARK1, ENSA, DDX42, SOX7, TM4SF18

Transcription factor: TEF (TEF transcription factor, PAR bZIP family member)
